Phenotype: activation of innate immune response
Species: Danio rerio
Database: ZFIN single-gene phenotypes, by affected structure or process
Description: Any process that initiates an innate immune response. Innate immune responses are defense responses mediated by germline encoded components that directly recognize components of potential pathogens. Examples of this process include activation of the hypersensitive response of Arabidopsis thaliana and activation of any NOD or TLR signaling pathway in vertebrate species.
Identifier: GO:0002218
Parent terms: is a activation of immune response; is a positive regulation of innate immune response
Child terms with annotated genes: innate immune response-activating signaling pathway (4)
Aspect: biological process

Genes whose perturbation gives this phenotype (1):
- myd88 (MYD88 innate immune signal transduction adaptor): (decreased process quality) myd88<hu3568/hu3568> (AB) ZDB-PUB-130402-15; (decreased process quality) WT + MO2-myd88 ZDB-PUB-130402-15

Further genes annotated to more specific terms (3):
- ddx41 (DEAD-box helicase 41)
- rhs
- myo5b (myosin VB)
